Organism: Homo sapiens
Source: Enrichr library DSigDB
Set type: genes related to a drug: targets, kinase assay hits, perturbation signatures and literature links
Resource: http://tanlab.ucdenver.edu/DSigDB/DSigDBv1.0/

Genes (12):
- LEP (leptin)
- AR (androgen receptor)
- ESR1 (estrogen receptor 1)
- TFF1 (trefoil factor 1)
- CYP19A1 (cytochrome P450 family 19 subfamily A member 1)
- NCOA2 (nuclear receptor coactivator 2)
- NFE2L2 (NFE2 like bZIP transcription factor 2)
- ALDH1A1 (aldehyde dehydrogenase 1 family member A1)
- ESR2 (estrogen receptor 2)
- PPARG (peroxisome proliferator activated receptor gamma)
- ESRRG (estrogen related receptor gamma)
- AHR (aryl hydrocarbon receptor)

Gene list: Propyl 4-hydroxybenzoate CTD 00000273
